Organism: Homo sapiens
Source: Harmonizome dataset DISEASES Text-mining Gene-Disease Association Evidence Scores
Set type: disease
Association: gene-disease associations from automated text-mining of biomedical literature
Measurement: association by text-mining

Genes (45):
EDARADD, EDA, EDAR, IKBKG, EDA2R, WNT10A, TRAF6, PAX9, TAB2, BACE1, FURIN, TNFRSF19, AXIN2, MSX1, TNF, SOSTDC1, UNG, DKK4, PKP1, IKBKB, SHH, TSN, ICOSLG, PTCH2, MBTPS2,
AICDA, SGO1, PGK1, APPL1, FRS2, MYL2, ATP7A, RIPK1, CD40LG, RELB, TNFRSF1A, AMBP, CXCL11, FGF1, STS, GOLPH3, HLA-C, BIRC2, HEXB, SH2D1A

Gene set: hypohidrotic ectodermal dysplasia
A monogenic disease that is characterized by malformation of ectodermal (skin, hair, teeth and sweat glands) structures including hypotrichosis (sparseness of scalp and body hair), hypohidrosis (reduced ability to sweat), and hypodontia (congenital absence of teeth). (Human Disease Ontology, DOID_14793)
